Organism: Mus musculus
Source: MSigDB 2026.2.Mm, Mammalian Phenotype Ontology

Members (9):
Itga3, Apoe, Crim1, Col4a5, Col4a1, Pdgfb, Nphs2, Foxc2, Fbln1

Gene set: MP_DILATED_GLOMERULAR_CAPILLARY
stretched or widened aperture of the luminal space of one or more of the small branching blood vessels in the kidney glomerulus that receive blood from the kidney afferent arterioles
Exact source: MP:0011509
